# glycolipid binding

Organism: Candidozyma auris
Source: Gene Ontology annotations
Aspect: molecular function
Evidence codes: IEA electronic annotation

Binding to a glycolipid, any compound containing one or more monosaccharide residues bound by a glycosidic linkage to a hydrophobic group such as an acylglycerol, a sphingoid, a ceramide (N-acylsphingoid) or a prenyl phosphate.

Genes annotated directly (1):
- CJI97_002785: enables, IEA

Identifier: GO:0051861
Parent terms: is a lipid binding; is a carbohydrate derivative binding
